# negative regulation of extrinsic apoptotic signaling pathway via death domain receptors

Organism: Sus scrofa
Source: Gene Ontology annotations
Aspect: biological process
Evidence codes: IBA biological aspect of ancestor; IEA electronic annotation; ISS sequence or structural similarity

Any process that stops, prevents or reduces the frequency, rate or extent of extrinsic apoptotic signaling pathway via death domain receptors.

Genes annotated directly (3):
- HMGB2 (high mobility group box 2): involved in, ISS
- HMOX1 (heme oxygenase 1): involved in, IEA; ISS
- RNF34 (ring finger protein 34): involved in, IBA; IEA

Genes annotated directly: involved in, IBA (4):
FAIM2, GRINA, PEA15, TMBIM1

Genes annotated directly: involved in, IEA (7):
BRCA1, FGG, TNFAIP3, SFRP2, ICAM1, SERPINE1, DDX3X

Identifier: GO:1902042
Synonyms: down regulation of extrinsic apoptotic signaling pathway via death domain receptors; down-regulation of extrinsic apoptotic signaling pathway via death domain receptors; downregulation of extrinsic apoptotic signaling pathway via death domain receptors
Parent terms: is a regulation of extrinsic apoptotic signaling pathway via death domain receptors; is a negative regulation of extrinsic apoptotic signaling pathway
Regulates: negatively regulates extrinsic apoptotic signaling pathway via death domain receptors
